Gene set: PMC5555610 F2
Species: Homo sapiens
Database: Enrichr library PFOCR Pathways 2023
Study: PMC5555610
Set type: genes read from a pathway figure of a published paper
Resource: https://pfocr.wikipathways.org/

Genes (38):
- ARAF (A-Raf proto-oncogene, serine/threonine kinase)
- BRAF (B-Raf proto-oncogene, serine/threonine kinase)
- CBL (Cbl proto-oncogene)
- DAB2IP (DAB2 interacting protein)
- DUSP16 (dual specificity phosphatase 16)
- ELK1 (ETS transcription factor ELK1)
- ETS2 (ETS proto-oncogene 2, transcription factor)
- FOS (Fos proto-oncogene, AP-1 transcription factor subunit)
- HRAS (HRas proto-oncogene, GTPase)
- JUN (Jun proto-oncogene, AP-1 transcription factor subunit)
- KRAS (KRas proto-oncogene, GTPase)
- KSR1 (kinase suppressor of ras 1)
- KSR2 (kinase suppressor of ras 2)
- MAPK1 (mitogen-activated protein kinase 1)
- MRAS (muscle RAS oncogene homolog)
- NRAS (NRAS proto-oncogene, GTPase)
- PIK3CA (phosphatidylinositol-4,5-bisphosphate 3-kinase catalytic subunit alpha)
- PIK3CG (phosphatidylinositol-4,5-bisphosphate 3-kinase catalytic subunit gamma)
- PTPN11 (protein tyrosine phosphatase non-receptor type 11)
- RAF1 (Raf-1 proto-oncogene, serine/threonine kinase)
- RALGDS (ral guanine nucleotide dissociation stimulator)
- RAPGEF1 (Rap guanine nucleotide exchange factor 1)
- RAPGEF2 (Rap guanine nucleotide exchange factor 2)
- RASA3 (RAS p21 protein activator 3)
- RASAL1 (RAS protein activator like 1)
- RASAL2 (RAS protein activator like 2)
- RASAL3 (RAS protein activator like 3)
- RASGRP1 (RAS guanyl releasing protein 1)
- RASGRP2 (RAS guanyl releasing protein 2)
- RASGRP3 (RAS guanyl releasing protein 3)
- RASGRP4 (RAS guanyl releasing protein 4)
- RGL2 (ral guanine nucleotide dissociation stimulator like 2)
- RGL3 (ral guanine nucleotide dissociation stimulator like 3)
- RPS6KA1 (ribosomal protein S6 kinase A1)
- RRAS (RAS related)
- RRAS2 (RAS related 2)
- SOS1 (SOS Ras/Rac guanine nucleotide exchange factor 1)
- SYNGAP1 (synaptic Ras GTPase activating protein 1)
